# cardiomyopathy

Organism: Homo sapiens
Source: GenCC gene-disease validity submissions

Genes (8):
- SLC30A5 (solute carrier family 30 member 5): moderate (autosomal recessive, PanelApp Australia) PMID:12095919 PMID:33547425
- PTCD1 (pentatricopeptide repeat domain 1): limited (autosomal recessive, PanelApp Australia) PMID:25058219
- BRAP (BRCA1 associated protein): limited (autosomal recessive, LiferaOmics) PMID:23673330 PMID:31130284
- TNNT2 (troponin T2, cardiac type): limited (autosomal recessive, Ambry Genetics)
- FHL2 (four and a half LIM domains 2): moderate (autosomal dominant, PanelApp Australia) PMID:25358972 PMID:36854411
- SLC2A6 (solute carrier family 2 member 6): limited (autosomal dominant, Ambry Genetics)
- SOD2 (superoxide dismutase 2): limited (autosomal recessive, Ambry Genetics)
- TRIB3 (tribbles pseudokinase 3): limited (autosomal dominant, Ambry Genetics)

Identifier: MONDO:0004994
